Organism: Homo sapiens
Source: Harmonizome dataset TargetScan Predicted Nonconserved microRNA Targets
Set type: microRNA
Association: target gene-microRNA associations predicted using nonconserved miRNA seed sequences
Measurement: association by computational motif search

Genes (31):
BCCIP, ATP1A2, TPTE2, SYN3, ACO2, SLC25A2, VSX1, PGPEP1, ATXN7L3, ELP1, BOLA1, DNAJC30, TMCO5A, GPR107, ING5, NAT16, MEIS3, CT62, XRCC3, INPP5E, RAX, ARMC7, YKT6, GRK2, HLA-DOA,
SDC1, KLHL14, CMKLR2, SCN8A, MTCP1, SEPTIN7

Set: hsa-miR-127-3p
Link: http://www.targetscan.org/cgi-bin/targetscan/vert_70/targetscan.cgi?mirg=hsa-miR-127-3p
